Organism: Caenorhabditis elegans
Source: TargetScan Worm 6.2
Method: predicted from conserved seed matches in 3' UTRs; 8mer sites are usually the strongest, then 7mer-m8 and 7mer-A1

Predicted targets with a conserved site (62):
- acyltransfersase
- adh-1 (Alcohol dehydrogenase 1)
- adh-5 (Alcohol dehydrogenase class-3)
- aip-1 (AN1-type domain-containing protein)
- air-1 (Aurora kinase)
- arrd-21 (pseudo)
- asm-3 (Putative sphingomyelin phosphodiesterase asm-3;Sphingomyelin phosphodiesterase)
- C14C11.4 (CUB-like domain-containing protein)
- C24B5.4 (DUF1907 domain-containing protein)
- C30F12.4 (LITAF domain-containing protein)
- C34B4.2 (Fork-head domain-containing protein)
- C54D10.4 (RDS/peripherin-like protein xRDS35)
- cat-4 (GTP cyclohydrolase 1)
- cdc-14 (Tyrosine-protein phosphatase cdc-14)
- dct-1 (NIP3 homolog)
- dhhc-1 (Palmitoyltransferase)
- dnj-12 (DNaJ domain (prokaryotic heat shock protein))
- dnpp-1 (Aspartyl aminopeptidase)
- egl-8 (1-phosphatidylinositol 4,5-bisphosphate phosphodiesterase;1-phosphatidylinositol 4,5-bisphosphate phosphodiesterase beta egl-8;Phosphoinositide phospholipase C)
- eif-2gamma (protein-synthesizing GTPase)
- exc-9 (Cysteine-rich protein 1)
- F02E9.5 (Oxidative stress-responsive serine-rich protein 1)
- F40F8.5 (Filaggrin-like;uncharacterized protein)
- F46B6.12 (UPF0587 protein F46B6.12)
- F53A9.1 (Spore coat protein)
- F53A9.6 (Spore coat protein)
- F53A9.8 (Zinc transporter Slc39a7)
- F57G12.1 (uncharacterized protein)
- fnip-2 (UDENN FNIP1/2-type domain-containing protein)
- H18N23.2 (Protein phosphatase 1 regulatory subunit)
- hgrs-1 (Hepatocyte growth factor-regulated tyrosine kinase substrate)
- hpk-1 (Homeodomain-interacting protein kinase 1)
- ipgm-1 (2,3-bisphosphoglycerate-independent phosphoglycerate mutase)
- mbl-1 (Muscleblind-like protein)
- metr-1 (putative methionine synthase)
- mex-5 (Zinc finger protein mex-5)
- mlp-1 (Cysteine-rich protein 1)
- mtl-1 (Metallothionein-1)
- mtl-2 (Metallothionein-2)
- nep-1 (Neprilysin-1)
- nep-22 (Neprilysin)
- npl-4.2 (Nuclear protein localization protein 4 homolog 2)
- pars-1 (proline--tRNA ligase)
- pept-1 (Peptide transporter family 1)
- peptidase
- pig-1 (Maternal embryonic leucine zipper kinase)
- R04B5.5 (Sorbitol dehydrogenase)
- snet-1 (Protein snet-1)
- sod-1 (Superoxide dismutase)
- sod-4 (Extracellular superoxide dismutase;Superoxide dismutase)
- T25G3.3 (60S ribosomal export protein NMD3)
- tmem-24 (C2 domain-containing protein)
- tpxl-1 (TPX2 domain-containing protein)
- ttm-1 (Zinc transporter ttm-1)
- ttr-53 (Transthyretin-like family protein)
- valv-1 (Cysteine-rich protein 1)
- wrt-2 (WaRThog (hedgehog-like family))
- Y71H2AM.11 (Peptidase M20 dimerization domain-containing protein)
- Y97E10C.1 (uncharacterized protein)
- ZK632.12 (uncharacterized protein)
- zmp-3 (Matrix metalloproteinase-C)
- zmp-4 (Hemopexin;Peptidase metallopeptidase domain-containing protein)

microRNA family (representative): cel-miR-253
